microRNA set: Msh6
Species: Mus musculus
Database: miEAA, NPInter mature

microRNAs (5):
- mmu-miR-1949
- mmu-miR-3099-3p
- mmu-miR-337-3p
- mmu-miR-6240
- mmu-miR-668-3p
